Gene list: mRNA_ESRRB_16767105
Species: Homo sapiens
Database: Harmonizome dataset ESCAPE Omics Signatures of Genes and Proteins for Stem Cells
Study: PMID:16767105
Set type: PubMedID
Association: gene-PubMedID associations by PubMedID of publication reporting gene signature
Measurement: association by data aggregation

Positive association (252):
CNPY1, CLCN2, SLC47A1, INHBB, TM7SF3, LIFR, LRR1, G2E3, ESCO2, ETV4, AMPD3, ICAM1, SIRT1, VPS4B, COXFA4L2, TMEM64, TRIB3, NAMPT, IGSF21, ABCE1, RPL3, TOPBP1, SEC24A, ENOX1, CLPX,
HCK, ATP2A3, ACSS1, VAX2, BBS2, TRIML1, CELSR1, H2BC8, CEP192, FAM81A, FGF4, RAPGEF3, DHODH, LIPH, MSC, CRYL1, P3H1, MRAS, CRTAC1, TRIM63, OOEP, PFKP, KIT, USP28, VMA22,
NID1, ACAA2, ASPH, ACACB, ILDR1, NPTN, KLHL20, A2M, EIF4B, PDE8A, CHEK1, PLAAT3, CYP2S1, KCNAB1, SMIM14, SREK1, RMND5B, ADAMTSL4, RPS24, ATP1A3, RETSAT, ROBO4, PMAIP1, GATA6, ARHGAP12,
CDYL2, KDELR3, PLOD1, NKAP, TUBB3, OAS1, RABGGTB, REC114, TXNIP, ST8SIA1, LAMA1, RASGRP2, NOS3, EMC2, E2F2, PLCB4, TOB1, SLC52A3, PRR15L, MESP2, GLI2, GAS5, COBL, ZMYM3, RYR3,
CRBN, GJB3, RIOK2, USP45, MANBA, BIRC2, POLR3GL, RPP25, TGM2, NR0B1, NDRG2, SYCE3, ITPKA, VEGFC, VPS26A, CAPN5, ZNF638, SFXN3, CEP55, SORL1, EPHX1, ZFP42, ACOT8, EXOSC9, JAM2,
IFRD1, TNFSF13, ECH1, SLC29A1, RNF138, SMC5, CRIPTO, PHYH, MRI1, RTKN, ESRRB, CD2AP, WSB1, LNPEP, FBLIM1, TM4SF5, HK1, AQP3, AGTRAP, EXOC5, LRP2BP, ACP6, SPINK1, TSPAN17, STMN1,
FHOD3, HEBP1, CPT1A, SEMA4A, SOHLH2, ALDOC, GPAA1, TRPM7, C16orf54, XDH, NUPR1, CCPG1, ZBTB11, SMARCD3, NPHS1, PCSK6, ZNF383, UTF1, SFSWAP, SLC25A20, LGALS3, FABP3, PLA2G10, SF3B1, TLE5,
CCDC3, GTSF1, AARD, GJB5, OTX2, FGF19, COQ8A, EPHA4, NFIB, PDE4D, LRRC34, FBXO2, SLC44A1, TOMM7, PCOLCE, SPRY4, VPS50, MGA, FMC1, MYL11, METTL5, BCKDHA, KHDC3L, SLC25A36, LY6G6D,
BMP4, PROS1, ABTB3, DNAJC6, MMP17, NUFIP2, AIRE, LY6G6E, DOCK6, POU4F2, IMPACT, TNNT1, SAPCD2, STAG3, NOXRED1, CLK1, TFPI, TMEM209, SNORD22, GFOD1, SPP1, FZD5, KLF5, DDC, TFCP2L1,
NGFR, MORC1, GMPR, UPP1, ADGRE5, TCL1A, ATR, TCP11L2, STOML1, TCF15, GRHL3, ANO9, KLF4, CHUK, NTN1, PPM1J, SYCE1, NOTCH4, ARRDC3, MYO1F, SLC11A1, SEPTIN1, COX7A1, KDM3A, DPP7,
BUB1, MPC1

Negative association (346):
ABCD4, ABHD5, ABRACL, ACTA1, ACTC1, ADCY6, ADGRL2, AEBP1, AGGF1, AK3, AKT1, AMFR, AMOTL1, AMOTL2, ANXA1, ANXA3, ANXA5, APP, ARHGAP29, ARHGAP8, ARHGDIB, ARHGEF16, ARHGEF17, ARHGEF5, ARMCX2,
ARPC5, ARRB1, AXIN2, AXL, B2M, B4GALT2, BASP1, BBX, BGN, BICD2, BMP1, BNIP2, BST2, C14orf119, C6orf141, CA3, CACNB3, CALCA, CALD1, CALM3, CAMKK2, CAPN2, CARD10, CAVIN1, CCN1,
CCN2, CD276, CDC42EP1, CDCP1, CDKN1C, CDKN2A, CDKN2B, CDX2, CEBPB, CEBPD, CFL2, CITED2, CLDN6, CLDN7, CLDND1, CLIC4, CLU, CNKSR3, CNN1, CNN2, COL18A1, COL1A1, COL1A2, COL5A1, COL5A2,
COMMD3, COPG2, CRCT1, CREB3, CRLF1, CSF1, CSRP1, CTHRC1, CXCL12, CXCL16, CYBA, CYFIP2, DAG1, DBN1, DKK1, DNAJA2, DOC2A, DPYSL2, DSP, DUSP14, DUSP22, DUSP4, DYSF, E2F6, EFEMP2,
EFNB1, EGLN3, EHD2, ELMO3, ELOVL1, ERCC5, ERRFI1, EXOC3L4, EXT1, F11R, FGFBP1, FGFR1, FGFRL1, FHL1, FKRP, FNDC4, FOS, FOXO4, FRMD4B, FST, FSTL1, FZD2, GADD45G, GAP43, GAS1,
GATA2, GBP1, GBP2, GJA1, GNG10, GPC4, GRB10, GSN, GULP1, HAND1, HBEGF, HES6, HMGN3, HOXA1, HOXD9, HPN, HSPB2, ID2, ID3, IER5, IGF2BP1, IGFBP3, IGFBP4, ILK, IRF1,
IRX3, ITGA3, JUN, KCNK1, KCTD10, KHSRP, KIF1A, KIF1C, KLHDC8A, KLHL5, KREMEN1, LDLR, LEF1, LGALS1, LHFPL6, LIMD1, LMNA, LMO4, LPGAT1, LPP, LRIG3, LRP2, LRRC1, LSR, LTB,
LXN, LZIC, MAGED2, MAPKAPK2, MAPRE1, MARCKS, MAST2, MAT2A, MBNL3, MFN2, MICU2, MMD, MMP14, MMP2, MOGAT2, MORC4, MTMR4, MXRA8, MYH9, MYL9, MYO1C, NCKAP1, NDNF, NDST1, NNAT,
NOTCH2, NOTCH3, NTS, NUAK1, NUDT18, PACS2, PAK1, PALLD, PARD6B, PARD6G, PARVA, PAWR, PBX1, PCDH1, PCGF5, PDGFA, PDGFRB, PDGFRL, PDLIM2, PDLIM7, PERP, PGAP4, PGRMC1, PHC2, PHLDA1,
PHLDA3, PIM1, PITX2, PKNOX2, PLAC1, PLEKHA2, PLK2, PLS3, PMP22, PNRC1, PODXL, POU3F1, PPP1R1A, PRAG1, PRKD2, PRMT2IP, PRNP, PROM1, PRSS8, PRTG, PSMB8, PTK7, PTPN11, PTPN21, PTPRF,
PXDC1, PXDN, RAB15, RBMS1, RBP1, RCBTB2, RDH10, RDH11, RHOB, RHOC, RHOU, RNF128, RRAGD, RRAS2, RYK, S100A11, S100A6, SALL2, SBSN, SELENON, SEMA4C, SEPTIN4, SERPINE1, SERPINE2, SERPINF1,
SERPINH1, SERTAD4, SFMBT2, SFRP2, SH3GLB1, SHB, SLC16A3, SLC25A24, SLC27A2, SOAT1, SORBS1, SOX1, SOX11, SOX3, SPARC, SSBP2, SSBP3, ST3GAL5, ST6GAL1, STARD10, STK17B, SUFU, SULF1, SUV39H1, SYT13,
TACSTD2, TAGLN, TAPBP, TAX1BP3, TBXT, TCEAL9, TCIM, TEAD3, TES, TESK1, TFDP1, TGFBI, THBS1, TMCC3, TMEM123, TMEM54, TMEM88, TMEM98, TNFAIP1, TNFRSF19, TNNC1, TOR1B, TPM1, TPM2, TPM4,
TSPAN7, TUBB6, UBE2E1, UBE2J1, UBE2R2, UBQLN2, UNC5B, VCL, VGLL3, VNN1, WBP1L, WNT4, WNT7B, WNT9A, WWTR1, ZDHHC6, ZDHHC9, ZFAND3, ZNF319, ZSWIM8, ZYX
